# myo-inositol:proton symporter activity

Organism: Xenopus tropicalis
Source: Gene Ontology annotations
Aspect: molecular function
Evidence codes: IBA biological aspect of ancestor

Enables the transfer of a solute or solutes from one side of a membrane to the other according to the reaction: myo-inositol(out) + H+(out) = myo-inositol(in) + H+(in).

Genes annotated directly (1):
- slc2a13 (solute carrier family 2 member 13): enables, IBA

Identifier: GO:0005366
Synonyms: myo-inositol:hydrogen symporter activity
Parent terms: is a myo-inositol transmembrane transporter activity; is a solute:proton symporter activity
